# Small Intestine-plasma Cell

Organism: Homo sapiens
Source: Enrichr library Tabula Sapiens
Set type: marker genes of a cell type
Resource: https://tabula-sapiens-portal.ds.czbiohub.org/

Genes (100):
AREG B2M CCL3 CYBA DDIT4 DUSP5 EEF1A1 EEF1B2 EIF1 EZR FAU FTL H1-10 H3-3B HERPUD1 HLA-B HLA-C HSP90AA1 HSP90B1 IGLL5 JCHAIN JUN JUND LMNA MT-ATP6
MT-CO1 MT-CO2 MT-CO3 MT-CYB MT-ND1 MT-ND2 MT-ND3 MT-ND4 MZB1 NACA RACK1 RPL10A RPL11 RPL12 RPL13A RPL14 RPL15 RPL18 RPL18A RPL19 RPL21 RPL23A RPL26 RPL27A RPL28
RPL29 RPL3 RPL30 RPL32 RPL34 RPL35 RPL35A RPL36 RPL37 RPL37A RPL39 RPL41 RPL5 RPL6 RPL7A RPL8 RPL9 RPLP0 RPLP1 RPLP2 RPS11 RPS13 RPS14 RPS15 RPS15A
RPS16 RPS18 RPS19 RPS2 RPS21 RPS23 RPS24 RPS25 RPS27 RPS27A RPS28 RPS29 RPS3 RPS3A RPS4X RPS5 RPS6 RPS7 RPS8 RPS9 SSR4 TPT1 TSC22D3 UBA52 VIM
